oxidative stress response pathway
Homo sapiens, Rat Genome Database Pathway Ontology annotations

Oxidative stress occurs when the redox balance between pro- and anti-oxidants is upset due to an increase in endogenous or exogenous pro-oxidant stimuli. The response triggers the upregulation of antioxidant and detoxification systems. Oxidants can also act as second messengers to trigger a variety of cellular signaling pathways.

Identifier: PW:0000378
Parent terms: is a stress response pathway
Child terms with annotated genes: nuclear factor, erythroid 2 like 2 signaling pathway (27); glutathione conjugation pathway (9); transport pathway for the elimination of drugs, endogenous or exogenous compounds and metabolites (12)
Evidence codes: ISO sequence orthology

Genes annotated directly (3):
- HMOX1 (heme oxygenase 1): ISO PMID:29091898
- NFE2L2 (NFE2 like bZIP transcription factor 2): ISO PMID:29091898
- NQO1 (NAD(P)H quinone dehydrogenase 1): ISO PMID:12603827; ISO PMID:29091898

Further genes annotated to more specific terms (46):
- ABCB4 (ATP binding cassette subfamily B member 4)
- ABCC10 (ATP binding cassette subfamily C member 10)
- ABCC2 (ATP binding cassette subfamily C member 2)
- ABCC3 (ATP binding cassette subfamily C member 3)
- ABCC5 (ATP binding cassette subfamily C member 5)
- ABCC6 (ATP binding cassette subfamily C member 6)
- BRCA1 (BRCA1 DNA repair associated)
- BTRC (beta-transducin repeat containing E3 ubiquitin protein ligase)
- CDKN1A (cyclin dependent kinase inhibitor 1A)
- CHD6 (chromodomain helicase DNA binding protein 6)
- CREBBP (CREB binding lysine acetyltransferase)
- CUL1 (cullin 1)
- CUL3 (cullin 3)
- DPP3 (dipeptidyl peptidase 3)
- GADD45GIP1 (GADD45G interacting protein 1)
- GSK3A (glycogen synthase kinase 3 alpha)
- GSK3B (glycogen synthase kinase 3 beta)
- GSTA1 (glutathione S-transferase alpha 1)
- GSTA2 (glutathione S-transferase alpha 2)
- GSTA3 (glutathione S-transferase alpha 3)
- GSTA4 (glutathione S-transferase alpha 4)
- GSTM1 (glutathione S-transferase mu 1)
- GSTM2 (glutathione S-transferase mu 2)
- GSTO2 (glutathione S-transferase omega 2)
- GSTP1 (glutathione S-transferase pi 1)
- GSTT1 (glutathione S-transferase theta 1)
- IKBKB (inhibitor of nuclear factor kappa B kinase subunit beta)
- KEAP1 (kelch like ECH associated protein 1)
- MAFF (MAF bZIP transcription factor F)
- MAFG (MAF bZIP transcription factor G)
- MAFK (MAF bZIP transcription factor K)
- NCOA3 (nuclear receptor coactivator 3)
- PALB2 (partner and localizer of BRCA2)
- PGAM5 (PGAM family member 5, mitochondrial serine/threonine protein phosphatase)
- PTEN (phosphatase and tensin homolog)
- RBX1 (ring-box 1)
- RNF4 (ring finger protein 4)
- SIAH2 (siah E3 ubiquitin protein ligase 2)
- SKP1 (S-phase kinase associated protein 1)
- SLC22A6 (solute carrier family 22 member 6)
- SLC22A7 (solute carrier family 22 member 7)
- SLCO1B1 (solute carrier organic anion transporter family member 1B1)
- SLCO1C1 (solute carrier organic anion transporter family member 1C1)
- SLCO4A1 (solute carrier organic anion transporter family member 4A1)
- SLCO4C1 (solute carrier organic anion transporter family member 4C1)
- SQSTM1 (sequestosome 1)
